Organism: Homo sapiens
Source: DisGeNET, all sources
Class: Laboratory Procedure

Score 0.1 to 0.3 (7):
- EPHA8 (EPH receptor A8)
- KLF7 (KLF transcription factor 7)
- PDIA5 (protein disulfide isomerase family A member 5)
- ANKS1B (ankyrin repeat and sterile alpha motif domain containing 1B)
- ADCK1 (aarF domain containing kinase 1)
- NAV3 (neuron navigator 3)
- ZNF276 (zinc finger protein 276)

Disease: Interleukin 17 Measurement
UMLS: C2697765
